# Telencephalon cell, Embryo

Organism: Mus musculus
Source: CellMarker 2.0
Tissue: Embryo
Condition: normal

Marker genes (2):
- Fgf8 (fibroblast growth factor 8): experiment (PMID 35288709)
- Otx2 (orthodenticle homeobox 2): experiment (PMID 35288709)

Papers: Systematic reconstruction of cellular trajectories across mouse embryogenesis. Nature genetics 2022 (PMID 35288709)
